GO0030141 secretory granule
Rattus norvegicus, miEAA, miRWalk GO mature

microRNAs (9):
- rno-miR-1-3p
- rno-miR-24-3p
- rno-miR-290
- rno-miR-298-5p
- rno-miR-29a-3p
- rno-miR-29b-3p
- rno-miR-29c-3p
- rno-miR-30a-5p
- rno-miR-497-5p
